Organism: Homo sapiens
Source: ChEA3 tissue library, pancreas
Content: genes co-expressed with the factor in samples of this tissue

Co-expressed genes (300):
IL4R, CRTC2, PTPRE, ZSWIM4, SH3GL1, PLEKHM1, MYO9B, SEMA4A, PML, NIBAN2, CAST, CCDC9, PPARD, TTC7A, SPOCD1, TBX2, IFI16, GRK2, ARAP3, PRSS22, SPHK1, FOXC1, CEBPB, UBALD2, MUC1,
MED15, HIC1, CYTH1, STRN4, MAP3K3, BCL3, ATP10A, RARA, STING1, OAF, APOL1, RHBDF2, CNOT12, HDAC7, SBNO2, ARHGAP27, VPS37B, RIPK3, VASN, DHX58, FBRS, REXO1, SEC14L2, PLAUR, ZYX,
TRIP10, ST3GAL1, CUEDC1, C1R, PDLIM7, ELK3, TRIM47, MYO1E, PRKD2, CSNK1E, SCARF2, TMPRSS4, ARRDC2, ZC3H12A, ARHGEF2, CTDSP1, ADAM8, ENG, TRPV4, COL16A1, COL6A2, LRRC32, SFRP4, AXIN1, PTK2B,
CHST15, ZNF865, CIC, CLIC3, PLEKHM1P1, CLCF1, SP100, NOD1, TPM4, RAI14, DIO2, ADAM15, RRAS, CDC37, ANXA11, SH3BP2, LRRC8A, LGALS9, IL15RA, NBL1, INF2, DTX2, ESAM, ROBO4, NUMB,
LIF, S100A16, FOSL2, AEBP1, MXRA8, R3HDM4, PRRX1, ITGB2, GATAD2A, ZBTB7A, PTPRB, LTBR, C11orf96, CLASRP, PTK6, UNC13D, BAZ1A, PLXNB2, MVP, GAS7, MT-ATP6, MARK2, SCNN1A, FHOD1, UBA7,
ARHGEF1, TMPRSS3, SH2B2, TNIP1, RARG, KCNN4, NFKB2, ZMIZ2, GBP3, PMP22, TSC22D4, GRB7, MT-ND4, ZBTB47, EHBP1L1, MAP3K6, RTEL1-TNFRSF6B, PSD4, CAPN2, BHLHE40, PIP5K1C, MICALL2, TCIRG1, DEF6, NFIC,
FMNL1, PACS1, SLC49A3, ITPKC, MRTFA, LIME1, RELB, COL6A1, GTPBP1, TMEM158, ALS2CL, ZNF213, TBC1D17, DGKA, COL10A1, PLEKHN1, MYO18A, SH3KBP1, HK1, HSH2D, PRR12, OGFR, PKN1, C1S, DTX1,
RGS3, CDK18, NUMBL, TMC6, NECTIN4, CCDC9B, PMEPA1, ZFP36L1, OSBPL5, AP2A1, TICAM1, SEMA7A, CSNK1G2, TINAGL1, FHIP2B, TRAF5, SP140L, SLK, TEAD3, DENND6B, SLC25A28, MFNG, PHLDA3, MGLL, LZTS2,
CHMP4B, PRKCD, LAD1, EML3, TRPM4, USF2, NR1H2, BTN3A3, B3GNT3, MAP2K7, PADI1, SYTL4, SUN2, APOBEC3C, PCED1B, IRF5, GNA15, PCOLCE, MEF2D, MMEL1, PPP1R18, PROM2, PLEKHG1, STXBP2, SLC27A1,
SLC8B1, PLK3, RASIP1, EXOC3L2, MT-ND1, SKI, RP11-274B21.4, HECTD3, KMT2B, SHROOM1, ELF3, RNPEPL1, LCAT, MROH6, TBC1D10B, FES, PCDHGA12, ZNF276, GLI2, IKBKB, ANAPC2, IQSEC2, RNF24, SH2D3A, PTPN12,
PLXNB3, PPP1R9B, EHD2, PHLDB1, LRRFIP1, ARHGAP26, ABTB1, ECM1, STAT6, RNF31, XAB2, TRIM8, DMWD, MLKL, CFH, CUX1, BTBD2, CACNB1, ABLIM3, MMP2, HGS, SMIM3, FZR1, SRPX2, SHB,
PODNL1, DGKQ, SCAF1, MAP7D1, SFXN3, BICRA, PTPN18, C1QTNF5, THBS2, NFATC4, ZNF598, ABI3BP, KCNK5, SCARF1, PPP1R12C, TMEM154, CLK2, SETD1A, PPP1R13L, INO80B, SPDEF, SERINC2, IDUA, SLFN5, TNFAIP2

Transcription factor: RUNX1 (RUNX family transcription factor 1)
